positive regulation of cell adhesion molecule production (GO:0060355)
Homo sapiens, miEAA, GO Annotations indirect mature

microRNAs (62):
- hsa-miR-124-3p
- hsa-miR-194-5p
- hsa-miR-106b-5p
- hsa-miR-5193
- hsa-miR-4645-5p
- hsa-miR-520h
- hsa-miR-660-3p
- hsa-miR-26b-5p
- hsa-miR-1911-3p
- hsa-miR-34c-5p
- hsa-miR-107
- hsa-miR-7-5p
- hsa-miR-20b-5p
- hsa-miR-6749-3p
- hsa-miR-4722-5p
- hsa-miR-203a-3p
- hsa-miR-4463
- hsa-miR-106a-5p
- hsa-miR-20a-5p
- hsa-miR-4277
- hsa-miR-1238-3p
- hsa-miR-627-3p
- hsa-miR-199a-5p
- hsa-miR-5004-3p
- hsa-miR-4791
- hsa-miR-6165
- hsa-miR-24-3p
- hsa-miR-1261
- hsa-miR-4691-5p
- hsa-miR-526b-3p
- hsa-miR-338-5p
- hsa-miR-6753-5p
- hsa-miR-519d-3p
- hsa-miR-208a-5p
- hsa-miR-520g-3p
- hsa-miR-584-3p
- hsa-miR-103a-3p
- hsa-miR-192-5p
- hsa-miR-3140-3p
- hsa-miR-4468
- hsa-miR-204-5p
- hsa-miR-4514
- hsa-miR-21-5p
- hsa-miR-4796-3p
- hsa-miR-4673
- hsa-miR-3201
- hsa-miR-766-5p
- hsa-miR-873-5p
- hsa-miR-17-5p
- hsa-miR-4692
- hsa-miR-3973
- hsa-miR-548ah-5p
- hsa-miR-93-5p
- hsa-miR-6792-3p
- hsa-miR-208b-5p
- hsa-miR-4517
- hsa-miR-34b-5p
- hsa-miR-877-3p
- hsa-miR-3609
- hsa-miR-887-3p
- hsa-miR-556-5p
- hsa-miR-670-3p
